# tRNA (m2G10) methyltransferase complex

Organism: Aspergillus nidulans FGSC A4
Source: Gene Ontology annotations
Aspect: cellular component
Evidence codes: IBA biological aspect of ancestor; IEA electronic annotation

A protein complex required for the methylation of the guanosine nucleotide at position 10 (m2G10) in tRNA. In S. cerevisiae, this complex consists of at least two subunits, Trm11p and Trm112p.

Genes annotated directly (2):
- ANIA_10450 (tRNA (guanine-N2-)-methyltransferase): part of, IEA
- ANIA_10721 (RNA methylation protein TRM112): part of, IBA; IEA

Identifier: GO:0043528
Parent terms: is a tRNA methyltransferase complex
